euchromatin binding
Arabidopsis thaliana, Gene Ontology annotations

Binding to euchromatin, a dispersed and relatively uncompacted form of chromatin.

Identifier: GO:1990188
Parent terms: is a chromatin binding
Aspect: molecular function
Evidence codes: IDA direct assay

Genes annotated directly (4):
- MMD1 (RING/FYVE/PHD zinc finger superfamily protein): enables, IDA PMID:26348709
- AT5G10980 (Histone superfamily protein): enables, IDA PMID:24708891
- AT4G40030 (Histone superfamily protein): enables, IDA PMID:24708891
- AT4G40040 (Histone superfamily protein): enables, IDA PMID:24708891
